# familial hypertryptophanemia

Organism: Homo sapiens
Source: Rat Genome Database disease ontology annotations
Evidence codes: IAGP association of genotype and phenotype

An amino acid metabolic disorder characterized by elevated urine and plasma tryptophan levels that has material basis in homozygous or compound heterozygous mutation in the TDO2 gene on chromosome 4q32.1.

Genes annotated directly (1):
- TDO2 (tryptophan 2,3-dioxygenase): IAGP from ClinVar; IAGP from OMIM

Identifier: DOID:0111703
Synonyms: Hypertryptophanemia; HYPTRP
Parent terms: is a autosomal recessive disease; is a amino acid metabolic disorder
